Relations of Homo sapiens PRSS22 in MSigDB transcription factor motif sets, through Pathway Commons

PRSS22 has its expression controlled by GATA1; JUN; TCF3.